Organism: Mus musculus
Source: miEAA, miRPathDB GO Biological process mature

microRNAs (5):
mmu-miR-151-3p, mmu-miR-206-3p, mmu-miR-463-3p, mmu-miR-378b, mmu-miR-1a-3p

microRNA set: mitochondrion morphogenesis
